Organism: Homo sapiens
Source: Harmonizome dataset Pathway Commons Protein-Protein Interactions
Set type: interacting protein
Association: protein-protein associations from low-throughput or high-throughput protein-protein interaction data
Measurement: association by data aggregation

Genes (704):
RALB, RAB1A, MAPK13, ARAP1, DUSP3, NUP50, TBC1D9B, ATP6V1C1, RAB7A, RHOF, PTP4A1, EXPH5, ARL8A, VPS18, PPM1A, SCAMP2, CLTA, PDCD4, TGFBRAP1, COG5, SLC25A33, DOCK6, SKP1, CHP1, SUZ12,
TUBGCP2, LRBA, ABI1, GALC, LMO7, MVP, GLYR1, PPP1R9B, STAT5A, GPRC5A, TAOK1, SNX5, GTPBP1, ARL8B, KHDRBS1, ITPK1, USH1C, VAC14, PLA2G4B, DNM1L, PLEK2, WLS, GOSR1, PICK1, PRKAB1,
GDI2, HIGD1A, PPP2CA, RRAS, TXLNA, SEC61G, MAPK1, STXBP3, STX18, HAUS1, MYO7B, DST, SH2D3A, RAB14, ANAPC7, STAM, AP1S1, PSAP, AP3B1, NAPG, ATP6V1B2, MOB1B, TLN2, IST1, ATP6V1G1,
LRCH4, CFL1, USP9X, PRKDC, TNK1, CALR, SNAP29, CUX1, SH3GLB1, RABEP1, ARL1, LAMP2, ROCK1, GOLPH3, VAPB, ARHGAP17, TSC1, BAZ1A, MAPK8IP3, PIK3C2B, FLNB, SCFD1, BCCIP, RAB43, NEK6,
TBC1D15, PPP1R7, PLS1, TOM1, VAV2, RHOT1, ARHGAP8, RPS6KA3, KIF20B, GBF1, RABL3, GBA1, SNX8, ATP6V1E1, PPM1B, RHEB, FLOT1, TRIM28, PIK3R4, WASHC2A, OSBPL10, LRP10, ASAH1, SNX4, MAP2K4,
BNIP1, RPA1, STEAP3, VAMP7, MCM2, STAT6, EIF2B3, EXOC5, TNFAIP8, RAP1GDS1, OSBP, KNTC1, PHLDA2, SEPTIN14, PRKAG1, SNX7, PIN1, PDS5B, CPLX1, DYNC1LI1, COMMD3, SPTBN1, FGD4, EXOC2, EXOC6,
SEC22B, RPS6KA5, VPS33A, ARHGEF1, KIF2A, MAPRE1, AP1M2, MTOR, SCFD2, RAB5C, LAMP1, RHOT2, SPC25, RTN3, NCSTN, VIPAS39, XPOT, ELMO3, FIG4, TLN1, MRPL11, PTPN6, GRB2, DOCK5, FERMT1,
LSG1, ASPSCR1, WASL, SHD, EPHA2, VPS52, NDUFV1, NAAA, RSF1, VPS35, STAT1, EIF2D, BCAP31, MRPL58, EXOC7, TAP2, CIB1, VPS39, DNMBP, ARL15, BIN1, VTI1A, RAB11B, SCAMP4, ZFPL1,
LGR5, SACM1L, SYNJ2BP, SCAMP3, GRTP1, MAP2K2, CSNK1A1, PTK2, PLEC, RPA3, RIN1, RANBP1, SNX27, SEL1L, YKT6, DIAPH1, COG4, DOCK1, OSBPL3, ERGIC3, SGK3, RALA, STX16, ACOT11, HOOK2,
RAB1B, TELO2, CADPS2, SNX17, LAMTOR3, IRF9, TAOK3, PGAM5, PLEKHA2, MARK2, ATM, STX12, ARAP3, ADRM1, REPS1, CDK4, CLTC, TTC19, ARFGEF2, VPS16, RAB17, FAF2, PPT1, ARHGEF10L, ARCN1,
STX5, EXOC1, AP3S1, SNX9, RACK1, ANXA2, DYNLL1, ANXA3, TJP2, TTI1, PMF1, GOLIM4, STK39, CASK, MVB12A, RAPGEF4, DOP1B, OXSR1, VPS25, ANXA5, CNPY3, KIF4A, KIFC1, CSNK2A2, RANBP17,
RAC1, LANCL1, PRKAA1, RAB5B, SNX14, PHB2, ARL6IP1, USE1, EPB41L2, MYH9, RHOG, TRRAP, RABL2A, AKT1S1, HLA-B, MAD2L1, EIF2B1, DYNC1H1, TAP1, RINT1, USP8, OSBPL8, ARHGAP1, COPE, CHMP1A,
GOLT1B, SNX2, SNAPIN, STX3, AP2A1, DYNLRB1, UHRF1, WASF2, AP2B1, TRAPPC4, RAB23, PHB1, RSU1, GOLGB1, CAB39, SCARB2, ZW10, FNBP1L, RB1, RAB35, ATP6V0C, GNB1, EPS8L2, CDC5L, RAB10,
NUDC, MAP1S, SELENBP1, HIP1R, CLCN7, AP2A2, ECSIT, EHD1, KIF5B, RPS6KA1, NAPA, CHMP2A, ERGIC2, SCP2, WASH2P, ANXA4, AP3D1, STAT3, NAGLU, BCAP29, BLOC1S2, ANXA11, MYOF, EPS8, HTT,
AIDA, SNX15, TBC1D1, VPS4B, NRAS, YIF1A, MRPL32, GSK3B, CDC42, CDK1, UQCRFS1, HLA-C, USO1, VAMP3, BAZ1B, RAB3GAP2, SWAP70, NSMCE3, PLEKHA1, VPS37B, SDF4, VASP, CDK5, ARF1, CDC42BPG,
VPS45, CTNNB1, CHMP1B, PTPN1, CLN5, TP53BP2, IQGAP3, BAIAP2, SFT2D3, CPNE1, GNAI1, EPB41L5, GAA, ATG3, MAP2K3, AHNAK, RACGAP1, RABAC1, ILKAP, TRAPPC3, PDCD6, PRKCD, PLIN3, CLASP2, PPP1CA,
DGKQ, GM2A, ARL5A, SEPTIN9, PLEKHH1, CNN2, SEC61A1, RAB2A, DNM2, JAK1, PLEKHA7, RAN, NKIRAS2, SEPTIN7, CALM1, PTK2B, NMT1, MAPK7, ANXA7, VPS26A, NEU1, SNAP23, ACAP2, MAPK3, GOPC,
SUMO2, RIMS1, CLPB, TAGLN2, STARD5, VAPA, RBX1, HGS, PPP5C, PITPNM1, NF1, ERBB3, SMAD4, RUFY1, VPS11, TXLNG, BLOC1S5, NCAPG, CHD4, ACTN4, RASL11A, PDZD8, PLA2G4A, PPP1CB, PCTP,
CANX, SNX12, RAB13, ACOT8, BLOC1S6, PRKAR2A, BET1, CCDC50, EPHB2, ARF6, NSF, ULK3, WASHC5, LGMN, DIDO1, RAB19, COPG1, DCTN3, KLC4, SMAD2, MAPKAPK2, LYN, TOMM7, SNX6, EGFR,
PLEKHG3, SYK, KIF1A, STOML2, MAPKAPK3, SMC3, HAUS3, CHEK1, PITPNA, MYO6, DTNBP1, XPO4, SPECC1L, DCTN2, RAB25, ERBIN, BLOC1S4, CKAP5, PLEKHA5, PRAF2, ADAM10, FLII, GNAS, CHD3, CHMP5,
SH3GL2, WASHC4, SNTB2, ARF4, LIN7C, EPS8L3, TEC, WDFY3, TSG101, CSNK1D, VAMP8, CCND1, STXBP2, COPB1, RAB6A, ANXA6, ABR, SEC61B, NF2, TMED10, ATG5, PPP2R2A, VTA1, IQGAP2, TM9SF1,
RANGAP1, ILK, SNX13, ARAF, TRIM24, PPP2R1B, ATP6V1B1, STK38, MON2, EIF2B5, VPS4A, APPL2, RAB5A, ATP6V1A, ANKRD11, RPA2, STX17, EXOC3, HSPA1B, STAG1, RIF1, KIF11, TPX2, PTPN9, VPS29,
RAP2B, STAT5B, STARD7, PHLDA3, RRAS2, PSEN1, ATP6V1H, RIC8A, SNX1, COG3, AGK, ZFYVE1, TRAPPC5, SLC30A9, GRIPAP1, GOSR2, HOOK1, SMC4, CDIPT, SEPTIN2, ANXA1, ARHGEF26, ZWINT, ARFGEF1, SYNE2,
SAR1A, ARHGAP18, SCAMP1, GNAI2, EIF2B2, PITPNB, ITGA2, SHB, CPNE3, VPS51, ATP6V1D, URGCP, NEDD1, ATP6V0D1, CDC23, SEPTIN10, CDK11A, DYNC1LI2, VPS28, ANKFY1, CHMP6, RAB3GAP1, CDC42BPB, RPS6KA4, GNAQ,
SEPTIN11, CISD2, TJP1, STX7, AP3M1, RAB20, SMC1A, CTNND1, SH3BP1, PDCD6IP, GNAI3, WDFY1, DGKK, RAB18, GIGYF2, GAPVD1, FGD3, MOSPD2, PPP4R3A, HIP1, VRK1, EHD4, RAB8A, ATP6V1C2, PKN2,
HCFC1, FRMPD3, TBC1D17, AP2M1, SNX3, SNF8, NEK9, NRBP1, STARD10, XPO7, TBC1D4, ACSF2, NIBAN2, TBC1D10B, CDC42SE2, RAP1A, KLC2, GNA11, VPS33B, SEC23A, MAPK8, PLEKHF2, RAB21, ARHGEF2, SEPTIN8,
OSBPL11, ARL2, HAX1, TMED1, ARFRP1, SIGMAR1, PIK3R1, EIF2B4, ANXA9, ARHGAP35, UNC93B1, STX4, COPB2, RMND1, UBC, AP1G1, SFT2D2, EXOC8, RAB9A, RAB33B, LEMD3, CACYBP, SNPH, RHOA, ZWILCH,
UCHL3, STAMBPL1, VPS36, RABL6, IQGAP1, PCYOX1, CENPV, DYNC1I2, SCYL1, PDS5A, GADD45GIP1, ERLIN2, ATG7, MAPK14, PACSIN2, BLOC1S1, ATR, GOLPH3L, KLC1, COPZ1, EXOC4, ERLIN1, SH3GLB2, GOLGA7, IPCEF1,
SMC2, SEC31A, TFRC, CTSA

Set: ERGIC1
endoplasmic reticulum-golgi intermediate compartment (ERGIC) 1. This gene encodes a cycling membrane protein which is an endoplasmic reticulum-golgi intermediate compartment (ERGIC) protein which interacts with other members of this protein family to increase their turnover. [provided by RefSeq, Jul 2008] (NCBI Entrez Gene Database, 57222)
Link: http://www.ncbi.nlm.nih.gov/gene/57222
